Organism: Homo sapiens
Source: Harmonizome dataset GeneRIF Biological Term Annotations
Set type: biological term
Association: gene-biological term associations from literature-supported statements describing functions of genes
Measurement: association by literature curation

Genes (1337):
ABCA1, ABCA7, ABCB1, ABCB6, ABCC1, ABCG2, ABL1, ACAT1, ACE, ACIN1, ADAM15, ADAM23, ADAM33, ADAMTS1, ADAMTS18, ADAMTS8, ADAMTS9, ADD1, ADGRG1, ADIPOQ, ADORA2A, ADRA1D, ADRB2, AFAP1, AFF1,
AGR2, AGT, AHCY, AHR, AHRR, AICDA, AIRE, AJAP1, AKAP12, AKT1, ALAD, ALCAM, ALDH1A1, ALDH1A2, ALDH1A3, ALK, ALKBH8, ALOX12, ALOX15, ALPL, ALX4, ALYREF, ANAPC1, ANGPT2, ANK1,
ANKRD11, ANXA10, AOX1, APAF1, APBA1, APBA2, APC, APP, AQP1, AR, AREG, ARHGAP26, ARHGAP29, ARID5B, ARMCX2, AS3MT, ASH2L, ASNS, ASPSCR1, ASS1, ATF1, ATM, ATP10A, ATP1B1, ATR,
ATRX, AURKA, AURKB, AVP, AXIN1, AXL, BAD, BANF1, BASP1, BAX, BBC3, BCAN, BCAR1, BCL11B, BCL2, BCL2L1, BCL2L10, BCL2L11, BCL2L2, BCL6, BCL6B, BCOR, BDNF, BECN1, BIN1,
BIRC3, BIRC5, BMAL1, BMP2, BMP3, BMP6, BMP8B, BNIP3, BRAF, BRCA1, BRCA2, BRDT, BRINP1, BRIP1, BRMS1, BTG2, C1orf56, CA9, CABLES1, CACNA2D3, CADM1, CADM2, CAGE1, CALCA, CAPG,
CARM1, CASP1, CASP6, CASP8, CASP8AP2, CASR, CAT, CAV1, CAVIN3, CBL, CBS, CBX1, CBX3, CBX4, CBX5, CBX7, CCAR2, CCDC181, CCL2, CCL20, CCL26, CCN2, CCNA1, CCND1, CCND2,
CCR3, CD14, CD151, CD177, CD24, CD320, CD34, CD38, CD4, CD40LG, CD44, CD70, CD81, CD82, CD86, CDC42BPG, CDH1, CDH13, CDH3, CDH4, CDK10, CDK2AP1, CDK4, CDK6, CDK9,
CDKN1A, CDKN1B, CDKN1C, CDKN2A, CDKN2B, CDKN2B-AS1, CDKN2C, CDO1, CDX1, CDX2, CEBPA, CEBPB, CEBPD, CEBPZ, CENPB, CENPC, CES1, CETP, CFAP100, CFTR, CGB3, CGB5, CHD1, CHD5, CHEK2,
CHFR, CHRM1, CHRNA7, CHTOP, CHUK, CIDEA, CIITA, CIMIP1, CISH, CITED2, CLDN1, CLDN18, CLDN6, CLOCK, CLU, CMTM2, CMTM7, CMTR1, CNBP, CNMD, CNOT7, CNP, CNR1, CNTNAP2, COIL,
COL1A1, COL1A2, COL25A1, COMT, COX7A1, CPA6, CPAP, CPS1, CPT1A, CRABP2, CREB1, CREBBP, CREM, CRP, CRY1, CRYBG1, CRYGB, CRYGC, CRYGD, CSAG2, CSMD1, CSPG4, CSRP1, CST6, CTCF,
CTLA4, CTNNA1, CTNNB1, CTR9, CXCL12, CXCL14, CXCL2, CXCL8, CXCR4, CXXC1, CYGB, CYP19A1, CYP1A1, CYP1A2, CYP1B1, CYP24A1, CYP26B1, CYP27B1, CYP2A13, CYP2D6, CYP2E1, CYP2R1, CYP2W1, CYP3A4, CYTIP,
CYTL1, DAB2, DAB2IP, DACH1, DAPK1, DAPK2, DAXX, DAZ1, DAZAP2, DAZL, DCC, DCK, DDAH1, DDIT3, DDIT4L, DDR1, DDX53, DES, DEUP1, DHCR24, DHFR, DIRAS3, DKC1, DKK1, DKK2,
DKK3, DLC1, DLEC1, DLGAP5, DLK1, DLL3, DLX3, DLX5, DMPK, DNAJC15, DNAJC24, DNMT1, DNMT3A, DNMT3B, DNMT3L, DOC2B, DOK1, DOT1L, DPH1, DPPA3, DPYD, DPYSL2, DRD2, DRD4, DSC3,
DUSP5, DUSP6, E2F1, EBF1, EBF3, ECE1, ECRG4, ECT2, EDNRB, EED, EEF2KMT, EFEMP1, EFS, EGFL7, EGFR, EGLN1, EGLN2, EGLN3, EGR1, EHMT1, EHMT2, ELOVL2, EMP3, EMSY, ENG,
EOMES, EP300, EPAS1, EPB41L3, EPCAM, EPHA7, EPHB2, EPHB4, EPHX1, EPHX2, EPHX3, ERAS, ERBB2, ERBB4, ERCC1, ERCC6, EREG, ERG, ERRFI1, ERVW-1, ESR1, ESR2, ETF1, ETV6, EWSR1,
EXT1, EXT2, EXTL3, EYA4, EZH2, F2RL1, F2RL3, F7, FABP3, FABP4, FAM43B, FANCF, FAS, FASLG, FAT1, FBN2, FBXO22, FBXO32, FBXW7, FES, FEZF2, FFAR3, FGF2, FGF21, FGFR1,
FGFR2, FGFR3, FGFR4, FH, FHIT, FHL1, FILIP1L, FKBP6, FLI1, FLNC, FLT1, FMR1, FMR1NB, FOS, FOXA1, FOXA2, FOXC1, FOXD3, FOXM1, FOXN2, FOXO3, FOXP2, FOXP3, FPR1, FRZB,
FST, FTO, FUS, FUT4, FXN, FYN, FZD3, FZD9, G0S2, GABPA, GABRA1, GAD1, GADD45A, GADD45B, GADD45G, GALR1, GALR2, GATA2, GATA3, GATA4, GATA5, GATA6, GCK, GDF10, GDF15,
GDF5, GDNF, GFAP, GH1, GJB2, GLIPR1, GLP1R, GNAS, GNE, GNMT, GPBAR1, GPC1, GPC3, GPS2, GPX3, GPX7, GRB10, GRHL3, GRIA3, GRIN2B, GRM2, GRM5, GRN, GSDME, GSK3B,
GSN, GSTM1, GSTM3, GSTP1, GSTT1, GTF2A1L, H1-4, H19, H2AZ1, H2BC10, H3-3A, H3-4, H3C14, H3C2, H3C3, H4C14, H4C16, HAAO, HACE1, HAND1, HAND2, HBA2, HBB, HBG1, HCFC1,
HCRT, HDAC1, HDAC3, HDAC4, HDAC5, HELLS, HHIP, HIC1, HIF1A, HIF3A, HINFP, HINT1, HLA-A, HLA-DRB1, HLA-DRB5, HLA-G, HLTF, HMGA1, HMGA2, HNF1A, HNF1B, HNRNPA2B1, HNRNPD, HNRNPK, HNRNPL,
HNRNPU, HOPX, HOTAIR, HOXA1, HOXA10, HOXA11, HOXA4, HOXA5, HOXA9, HOXA@, HOXB13, HOXB4, HOXD1, HOXD3, HPP1, HPRT1, HPSE, HRAS, HRH2, HRK, HSD11B2, HSD17B1, HSD17B12, HSP90AA1, HSP90AB1,
HSPA1B, HSPB1, HSPB2, HSPB6, HSPB8, HTATIP2, HTR1A, HTR2A, HTRA3, HTT, ICMT, ID4, IDH1, IDH2, IDS, IER3, IFNA1, IFNG, IGF1, IGF1R, IGF2, IGF2-AS, IGF2R, IGFBP3, IGFBP7,
IGH, IHH, IKZF3, IL10, IL11, IL12RB2, IL13, IL15RA, IL17A, IL17C, IL19, IL1A, IL1B, IL1R2, IL2, IL20, IL23A, IL23R, IL27, IL4, IL6, IL7, IL7R, INS, INSR,
IQGAP2, IRAK1, IRF5, IRF8, IRS1, IRX1, ISL1, ITGA1, ITGA2, ITGA4, ITGAL, ITIH5, JAK2, JAM3, JUN, JUNB, JUP, KAT2B, KAT5, KAT6A, KAT7, KATNAL2, KCNA3, KCNA4, KCNH2,
KCNH5, KCNQ1, KCNQ1OT1, KCTD8, KDM1A, KDM1B, KDM2A, KDM4A, KDM4B, KDM4C, KDM5A, KDM5B, KDM5C, KDM5D, KDM6A, KDM6B, KDR, KEAP1, KHDRBS1, KIF1A, KIR2DL2, KIR2DL4, KIR3DL1, KIRREL2, KISS1,
KIT, KL, KLF11, KLF4, KLF5, KLF6, KLF8, KLK10, KLK3, KLK6, KLLN, KMT2A, KMT5A, KMT5AP1, KRAS, L1CAM, L1RE1, L1TD1, L3MBTL1, L3MBTL2, LAMA2, LAMA3, LCMT2, LCN2, LDHA,
LDHB, LDHC, LEP, LGALS3, LGALS7, LHCGR, LIFR, LMNA, LMNB1, LMO3, LOX, LPL, LRP1B, LRRC3B, LRRK2, LTBP4, LTF, LY86, LZTS1, MAEL, MAGEA1, MAGEA3, MAGEB16, MAGED4, MAL,
MALAT1, MALT1, MAN2C1, MAOA, MAOB, MAP3K2, MAP3K5, MAPK1, MAPK13, MAPK14, MAPT, MAT1A, MBD1, MBD2, MBD3, MBD3L2, MBD4, MCC, MCHR1, MDK, MDM2, MECP2, MED15, MEF2A, MEG3,
MEIS1, MEN1, MEST, MET, METTL14, METTL3, MGMT, MIR1-1, MIR100, MIR101-1, MIR101-2, MIR10B, MIR122, MIR124-1, MIR124-2, MIR124-3, MIR1247, MIR1260B, MIR129-2, MIR130B, MIR132, MIR133A2, MIR137, MIR141, MIR145,
MIR146A, MIR148A, MIR153-1, MIR153-2, MIR155, MIR185, MIR199A1, MIR200A, MIR200B, MIR200C, MIR203A, MIR205, MIR210, MIR328, MIR34A, MIR34B, MIR34C, MIR373, MIR375, MIR383, MIR650, MIR9-1, MIR9-2, MIR9-3, MIR941-1,
MIRLET7A3, MLH1, MLLT10, MLLT3, MME, MMP13, MMP2, MMP9, MORF4L1, MOS, MPG, MPO, MRE11, MRPS30, MS4A2, MSC, MSH2, MSH3, MSH6, MSLN, MSRB3, MST1R, MT1G, MT3, MTAP,
MTHFR, MTR, MTRF1L, MTRR, MTSS1, MUC1, MUC17, MUC2, MUC4, MUC5AC, MUC5B, MUC6, MYB, MYBPC2, MYBPC3, MYC, MYCN, MYO5B, MYOD1, NAA10, NAA11, NAB1, NANOG, NAT1, NCOA3,
NCOR1, NDRG1, NDRG2, NDRG4, NDUFC2, NEFH, NEIL1, NEK2, NEUROD1, NEUROG1, NF1, NFATC1, NFE2L2, NFIL3, NFIX, NFKB1, NGB, NID2, NKIRAS1, NKX2-1, NKX2-2, NKX2-5, NKX6-1, NLRC4, NLRP7,
NNAT, NNMT, NOLC1, NOS1, NOS2, NOS3, NOTCH4, NPBWR1, NPC1, NPC1L1, NPHS1, NPM1, NPM2, NPPA, NPSR1, NPTX2, NPY, NQO1, NR0B2, NR1H4, NR1I2, NR3C1, NR5A1, NRAS, NRG1,
NSD1, NSD2, NSUN2, NTMT1, NTN4, NTRK1, NTRK2, NUMB, NXPH1, OGG1, OPCML, OPRL1, OPRM1, ORC1, ORMDL3, OSMR, OXGR1, OXTR, P2RY12, PABPN1, PACRG, PADI4, PAF1, PARP1, PAWR,
PAX1, PAX3, PAX5, PAX6, PCDH10, PCDH17, PCDH7, PCDH8, PCDHGA11, PCGF6, PCMT1, PCNA, PDCD1, PDCD4, PDCD5, PDGFB, PDHA2, PDLIM4, PDX1, PDYN, PEG3, PELO, PELP1, PENK, PER1,
PER2, PER3, PFKFB3, PGF, PGR, PHACTR3, PHF1, PHLPP1, PHOX2B, PICALM, PIK3CA, PIK3CG, PITX2, PIWIL1, PIWIL2, PKP1, PLA2G4C, PLA2G7, PLA2R1, PLAGL1, PLAU, PLCD1, PLCE1, PLK2, PMEPA1,
PMF1, PML, PMS2, PODXL, POLR2A, POMC, PON1, POPDC1, POU2F1, POU3F3, POU4F1, POU4F2, POU5F1, PPARA, PPARG, PPARGC1A, PPP1R13B, PPP2CA, PPP2R1A, PPP2R2B, PRAME, PRB2, PRDM1, PRDM2, PRDM5,
PRF1, PRKCZ, PRKN, PRMT1, PRMT2, PRMT3, PRMT5, PRMT6, PROCR, PROM1, PRSS21, PRSS3, PRSS50, PSD, PSMB8, PTCH1, PTEN, PTGER2, PTGIS, PTGS2, PTHLH, PTMA, PTPA, PTPN13, PTPN6,
PTPRG, PTPRO, PTPRR, PTTG1, PVT1, PYCARD, RAB37, RAB6C, RAC1, RAD9A, RAF1, RAG2, RAPGEF2, RARA, RARB, RARRES1, RASEF, RASGRF1, RASGRF2, RASSF1, RASSF10, RASSF2, RASSF5, RASSF6, RASSF7,
RB1, RBP1, RBP4, RBP5, RBPJ, RECK, RELA, RELN, RFX1, RGMA, RGS19, RHBDF2, RHOA, RHOBTB2, RIOX1, RIOX2, RMDN3, RND3, RNF111, RNF187, RNF20, RNF4, RNMT, ROBO1, ROBO4,
RP2, RPRM, RPS10, RPS14, RPS2, RPS3, RRAD, RUBCNL, RUNX1, RUNX2, RUNX3, RXFP3, RXRA, S100A4, S100A9, S100P, SALL3, SAMHD1, SASH1, SCARA3, SCD, SCGB3A1, SCT, SCTR, SDC2,
SDHA, SDHB, SDHC, SELENOP, SEMA3B, SEPTIN9, SERP1, SERPINA5, SERPINB5, SERPINE1, SERPING1, SET, SETD2, SETD6, SETD7, SETDB1, SFN, SFRP1, SFRP2, SFRP4, SFRP5, SGK1, SH3GL3, SHC1, SHH,
SHOX2, SIM1, SIN3A, SIRT1, SIRT6, SKOR2, SLC16A4, SLC16A5, SLC19A1, SLC19A3, SLC1A2, SLC22A2, SLC22A5, SLC22A8, SLC23A2, SLC24A4, SLC25A1, SLC25A43, SLC2A3, SLC2A5, SLC38A2, SLC52A3, SLC5A5, SLC5A8, SLC67A1,
SLC6A3, SLC6A4, SLC8A2, SLIT2, SMAD2, SMAD3, SMAD4, SMARCA2, SMN2, SMYD2, SMYD3, SNAI1, SNAP25, SNCA, SNCG, SNRPN, SOCS1, SOCS2, SOCS3, SOCS4, SOD1, SOD2, SOD3, SORL1, SOST,
SOSTDC1, SOX1, SOX10, SOX17, SOX18, SOX2, SOX7, SOX9, SP1, SP3, SP7, SPA17, SPARC, SPDEF, SPI1, SPINT2, SPRY1, SPRY2, SPRY4, SRD5A1, SRD5A2, SRGAP2, SRP68, SRP72, SRPK1,
SRSF1, SRSF9, SSBP2, STAT1, STAT3, STAT4, STAT6, STOX1, STX11, STX16, SULF1, SULF2, SULT1A1, SUV39H1, SUZ12, SYK, SYN3, SYNCRIP, SYNM, TAC1, TACSTD2, TAF10, TAF15, TAP1, TBX2,
TBX3, TBX4, TBX5, TBXAS1, TCF4, TCF7L1, TCF7L2, TCL1A, TERC, TERT, TES, TET1, TET2, TET3, TFAM, TFAP2A, TFF1, TFF2, TFPI2, TGFB1, TGFB2, TGFBI, TGFBR1, TGFBR2, TGFBR3,
TGIF1, TGM2, TH, THADA, THBD, THBS1, THBS4, THEM4, THRA, THRB, TIMP1, TIMP2, TIMP3, TIMP4, TINF2, TJP1, TLR2, TLR4, TLR9, TLX3, TMEFF2, TMEM8B, TNF, TNFAIP3, TNFRSF10C,
TNFRSF10D, TNFRSF11A, TNFRSF11B, TNFSF11, TNNT1, TNPO1, TNS3, TOMM70, TOX, TOX3, TOX4, TP53, TP53BP1, TP53BP2, TP73, TPM1, TPMT, TRDMT1, TRH, TRIM33, TRIP10, TRMT5, TRPC3, TSC1, TSC2,
TSHR, TSPYL5, TUBB3, TUG1, TUSC3, TWIST1, TYK2, TYMS, UCHL1, UGT1A1, UHRF1, ULK2, UNC5C, UPK1B, USF1, USF2, UTF1, VAMP7, VAV1, VCP, VCPKMT, VDR, VEGFA, VHL, VIM,
WDR5, WIF1, WNT1, WNT2, WNT5A, WNT7A, WRN, WT1, WWC1, WWOX, XAF1, XAGE1B, XIST, XPO4, XRCC1, XRCC3, YY1, ZAP70, ZAR1, ZBTB17, ZBTB24, ZBTB33, ZEB1, ZEB2, ZFP36,
ZIC1, ZIC4, ZMYND10, ZNF154, ZNF185, ZNF331, ZNF467, ZNF516, ZNF582, ZPBP2, ZSCAN10, ZSCAN18

Gene set: methylation
The process in which a methyl group is covalently attached to a molecule. (Gene Ontology, GO_0032259)
